Organism: Dictyostelium discoideum
Source: Gene Ontology annotations
Aspect: biological process
Evidence codes: IBA biological aspect of ancestor; IEA electronic annotation; ISS sequence or structural similarity

Genes annotated directly (3):
- trappc3 (trafficking protein particle complex subunit 3): acts upstream of or within, ISS | involved in, IBA
- sec13 (WD40 repeat-containing protein): acts upstream of or within, ISS
- sec31 (WD40 repeat-containing protein): acts upstream of or within, ISS | involved in, IEA

Genes annotated directly: involved in, IEA (12):
copA, cpras1, DDB_G0271044, DDB_G0280993, DDB_G0283831, golt1, sec23, sec24, sec24l, trappc2, trappc2l, yipf6

Genes annotated directly: involved in, IBA (28):
- DDB_G0279731 (hypothetical protein)
- DDB_G0278643 (hypothetical protein)
- DDB_G0268702 (hypothetical protein)
- trappc4 (trafficking protein particle complex subunit 4)
- DDB_G0286167 (WD-40 repeat-containing protein)
- DDB_G0283055 (RabGAP/TBC domain-containing protein)
- wimA (hypothetical protein)
- DDB_G0271088 (hypothetical protein)
- DDB_G0270150 (centrosomal protein 103 kDa)
- cog3 (Sec34-like family protein)
- DDB_G0281693 (hypothetical protein)
- empC (hypothetical protein)
- copB (adaptin N-terminal domain-containing protein)
- DDB_G0275331 (hypothetical protein)
- empA (hypothetical protein)
- syn7B (hypothetical protein)
- scfd1 (Sec1-like family protein)
- sarB (ARF/SAR superfamily protein)
- syn5 (t-SNARE family protein)
- DDB_G0279479 (hypothetical protein)
- DDB_G0273579 (hypothetical protein)
- empB (hypothetical protein)
- DDB_G0270698 (hypothetical protein)
- DDB_G0283011 (hypothetical protein)
- sarA (ARF/SAR superfamily protein)
- rabggta (Rab geranylgeranyltransferase alpha subunit)
- DDB_G0273467 (hypothetical protein)
- DDB_G0271968 (hypothetical protein)

Genes annotated directly: involved in, IEA; IBA (4):
- DDB_G0291374 (transmembrane protein)
- DDB_G0278709 (hypothetical protein)
- yipf5 (Yip1 domain-containing protein)
- DDB_G0269942 (hypothetical protein)

Further genes annotated to more specific terms (2):
DDB_G0282209, DDB_G0292396

GO term: endoplasmic reticulum to Golgi vesicle-mediated transport
The directed movement of substances from the endoplasmic reticulum (ER) to the Golgi, mediated by COP II vesicles. Small COP II coated vesicles form from the ER and then fuse directly with the cis-Golgi. Larger structures are transported along microtubules to the cis-Golgi.
Identifier: GO:0006888
Synonyms: anterograde (ER to Golgi) transport; anterograde transport, endoplasmic reticulum to Golgi; anterograde transport, ER to Golgi; anterograde vesicle-mediated transport, endoplasmic reticulum to Golgi; anterograde vesicle-mediated transport, ER to Golgi; endoplasmic reticulum to Golgi transport
Parent terms: is a intracellular transport; is a Golgi vesicle transport
Child terms with annotated genes: COPII-coated vesicle budding (8)
